familial erythrocytosis 1
Rattus norvegicus, Rat Genome Database disease ontology annotations

A primary polycythemia that has material basis in mutation in the gene encoding the erythropoietin receptor. It is characterized by increased serum red blood cell mass and hemoglobin concentration, hypersensitivity of erythroid progenitors to EPO, and low serum levels of EPO.

Identifier: DOID:0060652
Synonyms: autosomal dominant benign erythrocytosis; benign familial polycythemia; congenital erythrocytosis; ECYT1; hereditary erythrocytosis; PFCP
Parent terms: is a autosomal dominant disease; is a primary polycythemia
Evidence codes: ISO sequence orthology

Genes annotated directly (3):
- Sh2b3 (SH2B adaptor protein 3): ISO from CTD; ISO from OMIM; ISO from ClinVar PMID:25741868
- Jak2 (Janus kinase 2): ISO from CTD; ISO from OMIM
- Epor (erythropoietin receptor): ISO from CTD; ISO from ClinVar; ISO from OMIM; 3 more

Shown not to apply (1):
- Epor : no association, ISO PMID:9394420
